Organism: Homo sapiens
Source: Enrichr library DisGeNET
Set type: genes associated with a disease
Resource: https://www.disgenet.org

Genes (110):
DAPK1, FKBP1AP3, KIT, AKT1, IGHV3-69-1, IRF4, CDKN3, BCL10, MYC, BHLHA15, MGMT, MTTP, LOC105379528, ALB, TRBV20OR9-2, MIR208A, PTEN, MIR1206, EPO, CDKN2A, XBP1, IFNA13, PIGA, RTEL1, BTK,
CD79A, CSF3, SGSM3, IL10, TP53, ATM, DBA2, EEF1A2, SOAT1, ICAM1, CD19, CD38, FKBP1AP2, SUB1, CCND1, DPP4, ATG5, TNFSF15, PAX5, IGHM, IL1A, CAT, AICDA, IGHV3OR16-7, MMP13,
EPOR, LTBR, CXCR5, IL6, SOCS1, NFKB1, PBK, IL12RB2, PECAM1, SDC1, FOXM1, MLH1, FKBP1A, MRPL28, MCL1, IGF1, GNA15, CD6, POU2AF1, CDKN2B, BCL2, CAD, SETBP1, FKBP1AP4, ITGAL,
CSNK1A1, MMP8, EBF1, LOC102723407, STAT1, ERVW-1, NUAK1, BCL2L1, MYOM2, PTPRJ, IL1B, TLR9, TNF, NXT1, IFNA1, RTL10, FKBP1AP1, SLC3A2, LAIR1, MSC, IL6R, MAPK3, CDK4, ITGB2, GBA1,
PVT1, ABL1, FLNC, PRDM1, DAP, LOC390714, IL6ST, IL3, SOCS2, PSMB5

Gene list: Plasmacytoma
